decreased poly(U) polymerase activity
Schizosaccharomyces pombe, PomBase single-locus phenotype annotations

A molecular function phenotype in which the observed rate of polynucleotide uridylyltransferase (poly(U) polymerase) activity is decreased.

Identifier: FYPO:0002861
Synonyms: decreased polynucleotide uridylyltransferase activity; decreased RNA uridylyltransferase activity; reduced poly(U) polymerase activity
Parent terms: is a decreased catalytic activity; is a abnormal poly(U) polymerase activity

Genes whose perturbation gives this phenotype (1):
- cid1 (terminal uridylyltransferase Cid1): cid1-N165A (amino_acid_mutation, Not assayed or wild type, Enzyme assay data) PMID:24322298; cid1-H336A (amino_acid_mutation, Not assayed or wild type, Enzyme assay data) PMID:22608966; cid1-H336N (amino_acid_mutation, Not assayed or wild type, Enzyme assay data) PMID:22608966; 1 more
